Organism: Rattus norvegicus
Source: Alliance of Genome Resources disease annotations
Evidence codes: IEA electronic annotation

Associated genes (1):
- Fbn1 (fibrillin 1): implicated via orthology, IEA based on FBN1 (Hsa)

Disease: Weill-Marchesani syndrome 2
A Weill-Marchesani syndrome that has material basis in heterozygous mutation in the FBN1 gene on chromosome 15q21.
Identifier: DOID:0061274
Synonyms: GEMMS; GEMSS Syndrome; Glaucoma, Ectopia, Microspherophakia, Stiff joints, Short stature syndrome; Glaucoma-Lens Ectopia-Microspherophakia-Stiffness-Shortness Syndrome; WEILL-MARCHESANI SYNDROME 2, DOMINANT; Weill Marchesani syndrome, autosomal dominant
Parent terms: is a Weill-Marchesani syndrome; is a autosomal dominant disease; is a glaucoma; is a arthropathy; is a Ectopia Lentis; is a Growth Disorders
